Organism: Homo sapiens
Source: Harmonizome dataset ChEA Transcription Factor Binding Site Profiles
Set type: transcription factor binding site profile
Association: gene-transcription factor binding site profile associations from low-throughput or high-throughput transcription factor functional studies
Measurement: association by data aggregation

Genes (468):
KDM5A, PSMA5, SARS2, CDC25C, KARS1, GMPPB, GLT8D1, STAM, ORC1, UMPS, CMSS1, GPALPP1, KIF2C, ATP6V1H, UROD, KIF14, SRSF11, CHEK2, ZNF576, IFRD1, GTF2E1, OSBPL9, RPUSD4, ATP6V0B, ZNF224,
SNRPD2, MTF1, PRMT7, DDX41, ING4, RFC4, RCC1, DBT, RECQL5, BET1, SRPRA, MRPS27, ZKSCAN8, WDR46, QPCTL, MRPL20, CDC45, TAF11, ITGB3BP, EIF3I, CSTF2, HAX1, LZTR1, TGIF1, TSLIG2,
RBM15, MRPL32, ALG8, MRPL44, CWF19L1, SLIRP, BSDC1, MRPL9, INTS7, EMG1, CEBPZ, TSN, NUSAP1, WDR77, POLDIP2, NDUFA3, FUNDC2, UTP3, ZNF180, CKS1B, SELENOF, SDHC, DTL, DNAJA3, ASB7,
UBQLN1, SERPINI1, OS9, RPAP1, PAAF1, MYNN, VLDLR, GLA, TUBGCP6, NPPA, MRPL4, HADHB, CDKAL1, SMG8, WDR48, MRPL27, PEPD, KIF15, SRA1, NEURL2, BRF2, EMC7, BAG4, RLF, MED27,
METTL1, TIMM23, RXRB, ARID4A, CTDSPL2, ZNRD2, FCGRT, CFAP298, MRPS7, POLR2K, NIT1, ELP5, PAK1IP1, SYF2, CDCA8, TEFM, ARL8B, POLR2J, BCS1L, GALNS, TFB2M, PHF5A, POLR3F, ARFRP1, SLC30A9,
L3MBTL2, PCLAF, MRPS34, YIPF4, INA, RPS21, MNAT1, ALG2, MRM3, TMED10, PRPF4, GFM1, NUFIP1, SPAG11B, SLC39A7, SFSWAP, YIPF3, TM9SF4, LSG1, MRPS23, ATG3, ATG4C, ASIC3, TARDBP, SPHK2,
MAGOH, ZNF426, ATP6V1D, NUDT2, WDR83OS, GOSR2, SAP18, TMEM258, SNRPD3, DCTN5, RBBP5, NDUFA7, ARHGAP11A, CRYZ, SDF2, PPT1, CLTRN, KRTAP5-7, SEC11A, MRPL16, MAP3K7, SPRTN, TMEM41A, NME1, IGHMBP2,
MLH1, PNO1, NT5DC3, FAM216A, ZNF133, SEC61B, ZNF350, TBP, MPV17, POLR1A, GPATCH3, MIS18A, MRPS14, NCBP2, VPS52, ATP5MK, HTRA2, TPR, BUD31, INVS, PHB1, GINS1, SART3, QRSL1, CTSA,
LEMD3, PARPBP, INCENP, NUDT5, ATF6, NUDT21, TRIP11, HBS1L, MRPL51, KLC4, CHMP4A, MRPS11, DDX23, ZDHHC6, TXNL4B, STX18, HOXB9, RAD54B, EIF3K, CWC25, ABT1, ORMDL2, MDH1, SLC25A11, CENPF,
SUMO1P3, DPY30, GTF2H3, TROAP, CEP76, GOLGA4, ERCC8, WHR1, MRPS18C, CIAO1, MRPS15, MRPL57, STEEP1, ITPA, NUF2, NAT10, FASTKD2, CTNND1, COMMD9, RNF113A, COPS7B, ZNF142, SLC35A5, PEX12, RAD51AP1,
SF3B3, ELP4, DCTN4, ATAD5, ECD, ATF4, CNOT2, BTD, CHEK1, TIMM9, METTL2A, ILF2, FBXO28, ASH2L, APIP, RPS18, KHDC4, STAM2, DNAJC30, SNAPC5, TMEM87A, MED20, DHDDS, ALKBH1, MRPL46,
MTMR4, CETN1, CDK7, AAMP, HDAC6, TRAPPC4, FOXRED1, CDC20, GATB, HSPA5, APTX, KRR1, MRPL49, KCTD10, PRPF31, SNX11, PCNP, ASH1L, NEDD8, RNF26, KIAA0408, ANKRD13C, WASHC5, TRUB2, KBTBD4,
MRPS30, FYRD1, EAF1, SENP2, TM9SF2, DNAJC14, SLC35B1, TERF2IP, GPANK1, ST13P6, CDC23, BUD23, POLR1H, MMUT, BRIX1, SUPT7L, MRPS18A, STK16, BRD8, ACOX3, RSL24D1, SLC39A9, MRPL37, RO60, KAT5,
DHX38, FANCD2, RFC3, DRD2, ACBD3, SF3A3, CWC27, HNRNPH2, COPA, TOMM22, WBP4, CYB5B, NXT2, FCF1, EXOC5, CCT6B, CELF6, MTX1, PSME3, DPM1, TMEM126B, PSMA2, LIG4, RRP15, GOSR1,
CREG1, TOMM70, EIF2S3, TCF12, EXOSC5, SENP1, ZNF84, TMEM126A, LETMD1, MND1, ANKRD49, PPCS, ZBTB5, DDX49, OSGEP, TADA3, ACO2, MOCS3, SLC5A6, ZKSCAN5, BRD1, CAPZA1, NELFE, ZBTB45, ATP6V1C1,
GABPAP1, HIRIP3, DCAF8, GPN1, LARS2, DNAJC9, IKBKG, XPNPEP3, ZNF302, MEF2B, COPZ1, BLOC1S1, TRAIP, DDX46, ZRANB2, HSD17B10, SMC2, DPH1, MRT4, PSMB7, ERCC5, HMGB2, TMEM91, GFM2, TRMT13,
PCNA, NCAPD2, OXNAD1, MFN2, CCDC59, NFYA, MAPKAPK5, BYSL, FAU, SUPV3L1, PEX13, PQBP1, SQOR, NDUFB3, CLPTM1, MCOLN1, TBC1D19, ALG11, EXO1, ANKRD13C-DT, POLR1C, BUB1B, VNN3P, SLC12A9, MRPS35,
MED23, NSDHL, NPEPL1, TAF6, PPHLN1, PLAA, U2AF2, PPP2R5A, NCBP1, UQCRC2, CCNT1, COG5, LINS1, ZNF408, CNBP, AIMP1, COPS8, EIF2B1, H2AC11, UROS, RPS27A, SRPRB, NECAP1, OGFOD1, NAA10,
COMMD2, MAIP1, MCM8, ASF1B, LIPT1, POLR3K, DNPEP, TMEM79, SLC7A6OS, PTPMT1, ZNF10, PFDN1, MRPL43, VPS4B, CSTF2T, PRPF38B, SAP30BP, PEX3

Set: KDM6A-18722178-U937_AND_SAOS2-HUMAN
Study: PMID:18722178
